Organism: Danio rerio
Source: FishEnrichr library GO Biological Process GeneRIF Predicted zscore
Set type: genes predicted for the term from their co-expression with genes already linked to it

Genes (79):
- acvrl1 (activin A receptor like type 1)
- adgra2 (adhesion G protein-coupled receptor A2)
- ahr2 (aryl hydrocarbon receptor 2)
- aqp1a.1 (aquaporin 1 (Colton blood group) a, tandem duplicate 1)
- aqp8a.1 (aquaporin 8a, tandem duplicate 1)
- bmp10 (bone morphogenetic protein 10)
- cav1 (caveolin 1)
- ccdc80 (coiled-coil domain containing 80)
- cdh5 (cadherin 5)
- cldn5a (claudin 5a)
- crip2 (cysteine rich protein 2)
- cxcl12a (C-X-C motif chemokine ligand 12a)
- dll4 (delta like canonical Notch ligand 4)
- dusp6 (dual specificity phosphatase 6)
- dysf (dysferlin, limb girdle muscular dystrophy 2B (autosomal recessive))
- ednraa (endothelin receptor type Aa)
- egfl7 (EGF like domain multiple 7)
- egfra (epidermal growth factor receptor a (erythroblastic leukemia viral (v-erb-b) oncogene homolog, avian))
- egr1 (early growth response 1)
- ehd1b (EH domain containing 1b)
- eng (endoglin)
- epas1b (endothelial PAS domain protein 1b)
- erg (ETS transcription factor ERG)
- esama (endothelial cell adhesion molecule a)
- etsrp (ETS1-related protein)
- flt1 (fms related receptor tyrosine kinase 1)
- flt4 (fms related receptor tyrosine kinase 4)
- fosab (Fos proto-oncogene, AP-1 transcription factor subunit b)
- fosl2 (FOS like 2, AP-1 transcription factor subunit)
- foxc1a (forkhead box C1a)
- foxc1b (forkhead box C1b)
- frem1b (Fras1 related extracellular matrix 1b)
- gadd45ab (growth arrest and DNA damage inducible alpha b)
- gas6 (growth arrest specific 6)
- gata4 (GATA binding protein 4)
- gna12a (G protein subunit alpha 12a)
- heg1 (heart development protein with EGF like domains 1)
- hey2 (hes related family bHLH transcription factor with YRPW motif 2)
- hlx1 (H2.0 like homeo box 1)
- hmox1a (heme oxygenase 1a)
- hspg2 (heparan sulfate proteoglycan 2)
- igf2b (insulin like growth factor 2b)
- igfbp6b (insulin like growth factor binding protein 6b)
- il4r.1 (interleukin 4 receptor, tandem duplicate 1)
- il6st (interleukin 6 cytokine family signal transduce)
- jdp2b (Jun dimerization protein 2b)
- kank3 (KN motif and ankyrin repeat domains 3)
- kdr (kinase insert domain receptor (a type III receptor tyrosine kinase))
- kdrl (kinase insert domain receptor like)
- klf2b (KLF transcription factor 2b)
- klf6a (KLF transcription factor 6a)
- ldb2a (LIM domain binding 2a)
- mcamb (melanoma cell adhesion molecule b)
- mical2a (microtubule associated monooxygenase, calponin and LIM domain containing 2a)
- msna (moesin a)
- msrb3 (methionine sulfoxide reductase B3)
- myo1cb (myosin Ic, paralog b)
- notch1b (notch receptor 1b)
- popdc2 (popeye domain cAMP effector 2)
- rap1b (RAP1B, member of RAS oncogene family)
- rhoua (ras homolog family member Ua)
- robo4 (roundabout, axon guidance receptor, homolog 4 (Drosophila))
- slc4a2a (solute carrier family 4 member 2a)
- slc5a12 (solute carrier family 5 member 12)
- smad3a (SMAD family member 3a)
- socs3a (suppressor of cytokine signaling 3a)
- sox18 (SRY-box transcription factor 18)
- sox7 (SRY-box transcription factor 7)
- spry4 (sprouty homolog 4 (Drosophila))
- stab2 (stabilin 2)
- tfpi2 (tissue factor pathway inhibitor 2)
- tgfb1a (transforming growth factor, beta 1a)
- tie1 (tyrosine kinase with immunoglobulin-like and EGF-like domains 1)
- tll1 (tolloid-like 1)
- tmem88a (transmembrane protein 88 a)
- tnfrsf1a (tumor necrosis factor receptor superfamily, member 1a)
- tpm4a (tropomyosin 4a)
- trpv4 (transient receptor potential cation channel, subfamily V, member 4)
- wnt4 (wingless-type MMTV integration site family, member 4)

Gene set: artery development (GO:0060840)
